Organism: Danio rerio
Source: FishEnrichr library GO Biological Process GeneRIF Predicted zscore
Set type: genes predicted for the term from their co-expression with genes already linked to it

Genes (70):
- adgra2 (adhesion G protein-coupled receptor A2)
- fgfr1a (fibroblast growth factor receptor 1a)
- cdh2 (cadherin 2, type 1, N-cadherin (neuronal))
- hes1 (hes family bHLH transcription factor 1)
- cd2ap (CD2 associated protein)
- ccdc80 (coiled-coil domain containing 80)
- pard6gb (par-6 family cell polarity regulator gamma b)
- ajuba (ajuba LIM protein)
- jupa (junction plakoglobin a)
- col18a1a (collagen type XVIII alpha 1 chain a)
- zeb1b (zinc finger E-box binding homeobox 1b)
- klf6a (KLF transcription factor 6a)
- ephb4b (eph receptor B4b)
- foxc1b (forkhead box C1b)
- myo18ab (myosin XVIIIA b)
- plod1a (procollagen-lysine, 2-oxoglutarate 5-dioxygenase 1a)
- net1 (neuroepithelial cell transforming 1)
- rock2a (rho-associated, coiled-coil containing protein kinase 2a)
- rpl22 (ribosomal protein L22)
- notch3 (notch receptor 3)
- vclb (vinculin b)
- itgb1a (integrin subunit beta 1a)
- mmp14b (matrix metallopeptidase 14b (membrane-inserted))
- krt8 (keratin 8)
- arf1 (ARF GTPase 1)
- tp63 (tumor protein p63)
- sulf1 (sulfatase 1)
- spry4 (sprouty homolog 4 (Drosophila))
- smo (smoothened, frizzled class receptor)
- lamb1a (laminin subunit beta 1a)
- dusp6 (dual specificity phosphatase 6)
- jam3b (junctional adhesion molecule 3b)
- creb3l2 (cAMP responsive element binding protein 3 like 2)
- ybx1 (Y box binding protein 1)
- akt2 (AKT serine/threonine kinase 2)
- crabp2a (cellular retinoic acid binding protein 2, a)
- amotl2a (angiomotin like 2a)
- gpc4 (glypican 4)
- fn1a (fibronectin 1a)
- sdc2 (syndecan 2)
- igf2bp1 (insulin like growth factor 2 mRNA binding protein 1)
- naca (nascent polypeptide associated complex subunit alpha)
- gli2a (GLI family zinc finger 2a)
- frem1b (Fras1 related extracellular matrix 1b)
- prdm1a (PR domain containing 1a, with ZNF domain)
- cav1 (caveolin 1)
- ism1 (isthmin 1)
- smad1 (SMAD family member 1)
- fzd2 (frizzled class receptor 2)
- il6st (interleukin 6 cytokine family signal transduce)
- rab11a (RAB11a, member RAS oncogene family)
- plxnb2a.1 (plexin b2a, tandem duplicate 1)
- hmcn2 (hemicentin 2)
- cavin1b (caveolae associated protein 1b)
- dlx3b (distal-less homeobox 3b)
- myo1cb (myosin Ic, paralog b)
- hspg2 (heparan sulfate proteoglycan 2)
- cemip2 (cell migration inducing hyaluronidase 2)
- rpl36 (ribosomal protein L36)
- wnt5b (wingless-type MMTV integration site family, member 5b)
- mdka (midkine a)
- fgfr2 (fibroblast growth factor receptor 2)
- zbtb16a (zinc finger and BTB domain containing 16a)
- inppl1a (inositol polyphosphate phosphatase like 1a)
- ackr3b (atypical chemokine receptor 3b)
- trpv4 (transient receptor potential cation channel, subfamily V, member 4)
- sec31a (SEC31 homolog A, COPII coat complex component)
- cdh5 (cadherin 5)
- pdgfra (platelet-derived growth factor receptor, alpha polypeptide)
- wls (Wnt ligand secretion mediator)

Set: Ras protein signal transduction (GO:0007265)
